Set: viral infectious disease
Species: Homo sapiens
Database: Harmonizome dataset GWASdb SNP-Disease Associations
Description: A disease by infectious agent that results_in infection, has_material_basis_in Viruses. (Human Disease Ontology, DOID_934)
Link: http://jjwanglab.org/gwasdb/gwasdb2/gwasdb2/go_trait/DOID:934
Set type: disease
Association: gene-disease associations by manual GWAS curation
Measurement: genetic association by data aggregation from genome-wide association and other genetic association studies

Genes (981):
ACKR1, GGT1, ITPA, HLA-DPA1, ARHGEF3, HLA-DPB1, HCP5, SH2B3, HLA-DQB2, MICB, TNXB, LUC7L, TSBP1, SLC22A12, BTNL2, NRXN2, RCL1, IFNL3, PRRC2A, NOTCH4, CCND3, SNORD48, C2, PSORS1C1, HLA-C,
TMPRSS6, PSMD13, MICA, TCF19, DDRGK1, HLA-B, JMJD1C, TNF, PNPLA3, GP1BA, NELFE, SLC2A9, CCHCR1, SKIC2, THPO, LST1, G6PD, UBE2L3, MUC22, GPSM3, GCKR, KIF1B, DNAAF10, TAP2, TAOK1,
ALDH2, RBFOX1, PARD3B, CARMIL1, BRAP, ZFPM2, LY6G5B, BAG6, DAB1, PSORS1C3, DDR1, HFE, GPANK1, SOX5, LY6G6F, ATF6B, RNF39, LIPC, THADA, LY6G6C, AGPAT1, C6orf47, AIF1, SLFN14, ABHD16A,
PSMD3, TMCC2, CDSN, CDKN2A, LOC643542, EHD3, ABCG2, DEPDC5, RNF5, GRIN2A, SFTA2, POLR1H, BCAS3, HCG18, GRIN2B, GTF2H4, DYNC1I1, ALPL, AHI1-DT, EHMT2, CDK6, KCND3, CNTN5, OR12D3, DNM3,
BAK1, ATP6V1G2-DDX39B, CNTRL, MARCHF8, LTBP1, ZNF827, PRR16, ABCC4, CACNA2D3, DMD, CYP2C8, SLC44A4, GPLD1, MECOM, RFT1, SLC8A1, LOC100129636, SGK1, CABLES1, CSMD1, DYRK1A, CBL, CFAP251, HLA-DOA, IRF1,
ITPK1, MKX, C1orf174, DLGAP1, PSORS1C2, MALRD1, PRKAG2, NBEA, KCNB1, MUCL3, RAD51B, EXOC3L4, SLC14A2, BAZ2A, BRD3, TPM4, PLCB4, MNAT1, TNFRSF13B, PLCE1, FEN1, THRB, RPS6KA2, UNC13C, COL4A1,
PLEC, HCG27, HCG9, MAMLD1, TIMELESS, TIMM23, CNTNAP2, HLA-DQA2, CXCR6, ARHGAP15, MEF2C, MERTK, LIMCH1, DDX39B, SLC1A3, ERBB4, HLA-DQB1, ASIC2, GRIP1, HLA-DPB2, DOCK7, FKBPL, LTB, ENTREP2, PTPRD,
SEMA5A, GLIS3, HBA1, ELMO1, DENND4A, TMEM79, COL4A4, MACROD2, ESRRG, RAB14, PDIA5, SEZ6L, ASTN2, FUT9, MAD1L1, GALNTL6, TRIM58, RELN, OCA2, MAN2B2, MTHFD2L, SAMM50, SCHIP1, PHEX, MEX3C,
RNF7, MFN2, BCO2, ARHGAP10, MIR3135B, ZHX2, STK26, LYN, WDR72, POLR1HASP, MUC21, TRIM26, C6orf15, AGBL3, IRAK4, PDE4D, HSD17B8, FGF6, ITGA1, HLA-DRA, PRKCQ, SPIRE1, RYR3, RPS11, TERT,
SLC15A1, ARVCF, XPO7, LRP2, PRKCE, TYMP, ABO, LINC00486, HLA-DOB, CCDC162P, COPZ1, NTM, CFAP61, GFRA3, COL28A1, ITPR3, CAMKMT, RAB6B, CLIC5, LPP, ANKS1B, CACNB2, GLT8D2, DNAH3, PTCHD1,
KIF6, NDUFB6, TENM1, DIP2C, GNL1, RING1, TFR2, CETP, FRMD7, GREM2, KIDINS220, XKR4, DAGLA, SLC6A20, ATP8A1, GRM5, DCHS2, BAZ1B, COL1A2, GOLGA3, UBE2D2, BLK, FKBP6, SLC19A4P, GPC6,
MMP26, GABRG3, DAPK1, SLC4A5, TENM2, STIMATE-MUSTN1, RUNX1, TRIM31, ITGA4, ERG, LOC284294, DGKI, YDJC, NALCN, BICRA, RASAL2, GALP, ABHD17C, GRM8, SLC26A7, GPSM2, CYP7B1, MCM8, EFCAB14, TRIM10,
IL5RA, NEIL2, EPHA5, NCAPH2, DSCAM, LOC728989, SCTR, POU5F1, EPO, MMP25, SLC22A3, MAST4, ABCB9, WDR27, NEDD9, ADAM18, UBE4A, ACOT9, ABCF1, HLA-DMA, DYSF, FGGY, PITPNM2, AOAH, CLCC1,
NSL1, SNX29, PPP1R18, MCCD1, LOC100506371, ZNF732, RXRG, PSD3, EVI5L, EFHC2, CACNA1E, CALCR, EXOC1, TGFA, GPC5, CMTM8, LTA, ATP2C2, TMEM108, EGFLAM, SLC51A, PLCL1, NAV2, ZFP90, BRD2,
SGCZ, CLPB, TGFBRAP1, SLCO5A1, AK9, ZDHHC19, FAM174B, DNASE2B, HMGXB3, SLC24A3, PBX2, AHRR, BCAT1, HSF2, ZFAND4, VRK1, CWH43, BCR, PC, RAB10, DPP10, KLF5, CLASP2, HLA-DQA1, PAG1,
MYO15A, CDH13, TATDN3, DPYD, LOC100133207, SMAD6, GALNT14, FAM234A, ABTB2, GAS7, MRPS23, EYS, CPS1, VARS2, PTPRJ, APP, TRAPPC9, KLHL32, PPP1R11, TRIM15, NLN, TLL1, PTGER3, HS3ST3A1, CHD4,
DLC1, FAM227B, DROSHA, FLOT1, LOC728730, S1PR1, PRKAR1B, COL9A3, HMCN2, TUBB, CPEB4, DCC, TLR8, ANGPT1, TNR, PPP1R12B, PRKG1, CDK4, ZMYM6, STRN, RORA, TANC1, PLA2G2C, LINC01194, MYOF,
ARHGAP6, MPL, CDC20, PCOLCE2, ADAMTS9-AS2, EIF2AK1, PIGN, FOXP2, IL2RB, CCDC102B, FRMD5, TCF7L2, CDC42BPA, SUPT3H, IKZF2, CACNA1C, PROM1, MAP2, MDGA2, RYR2, EGFR, GALNT1, SHLD1, ARFGEF1, SPMIP2,
TC2N, AIG1, MAGI1, ATG2B, WSB1, EIF3J, SLIT3, CCRL2, NUP205, FHIT, VSIG10, GRHL2, SLC22A1, FAM184A, PYGL, SLC35A1, ABCA1, OPCML, FOXK1, CSRP2, ZDHHC17, DOCK5, MYOM3, SDK2, NCOR2,
GRK6, GRID2, SUGCT, COP1, PCNX2, THBS4, FMN1, MIA2, FER1L6, HIRA, SPP2, XPO5, CAPN10, LGALS13, NRXN1, LYPD4, ZNF385D, PCDH9, BMPR1B, CHD9, ADAMTSL3, NRXN3, GALNT11, TPK1, PXDNL,
IL1RAPL2, ANKFN1, CHST11, AKAP1, UNC5C, CHMP4C, SORCS2, PLAC1, PXYLP1, MS4A14, BUD23, KRT7, FAM107A, IPO7, KCNC1, CDH23, TNN, ERICH6B, CDCA8, SP140L, SLC19A3, PLCL2, PRKN, PCM1, ZNF514,
ZNF2, FRMPD4, ENPP1, PROX1-AS1, GABRB1, C2orf42, MYO10, USP45, GCDH, LRRC4B, GRAP2, AP1B1, PAK5, PAX2, CLTCL1, ATXN7L1, MLLT3, ETV6, RASGRF2, SLX9, ZNF639, SLC7A11, PRSS55, APOC1, NPAS3,
KCNJ3, CADM1, AOX2P, DEUP1, ALPK3, IRF2, NRG3, FGF12, TSSK3, LHPP, LPA, SDHAF3, RHOT1, TSPAN5, CCDC6, RBBP8NL, TP53TG1, JAKMIP1, KDM4C, DBN1, ABL1, TTC13, NAALADL2, CPA6, LOC100128993,
CYFIP1, SYNDIG1, BRCC3, SNX31, BDNF, PKNOX2, TOP6BL, NKAIN2, KCNQ1, ZNF385B, LRRC4C, KLHL1, IPO8, GPM6A, ATP2B3, PTPRT, ZFHX4, NR3C2, AAA1, PDE8A, FRMD4A, RASA1, RALGAPB, LINC00540, MEMO1,
ARMC8, DCLK1, CNNM1, VWA8, SRC, ADCK1, CAPN9, AP2A1, ACVR1, HAO2, TRPV4, EHD4, MYT1, COL19A1, MBNL2, RAB7A, FOCAD, SKIL, MRAS, MOG, KCNIP3, PGLYRP4, LOC100505938, RNF130, TMEM121B,
CSNK1G1, AHCYL2, POU6F2, LINC00299, DYNC1H1, RGR, TRIM40, NELL1, PTPRK, COL24A1, CD109, LRRTM4, PCLO, TRIM55, C6orf89, ASS1, COL13A1, SRD5A3, TFEC, EIF3E, FBLN1, NGEF, LDB2, PRRX1, NTRK2,
ELP2, DYNC2H1, MROH9, ADARB1, CREB5, PSTPIP2, CLEC3B, MIR100HG, TGIF1, TRAPPC6B, PDE1C, NGFR, INO80C, SLMAP, TIMM44, GIGYF1, PRELID3B, TMLHE, RERG, PITPNC1, FAM168A, SLC6A1, ANO3, CPPED1, BARX2,
DUSP14, SP140, LRP1B, DERL1, TBC1D16, SUSD6, MSI2, TBC1D22A, COL14A1, RSPH9, NUP155, RALYL, MACROD1, MLPH, GBA3, KIF13B, DOP1A, KIAA1217, ZFP64, GNPTAB, COBL, CRHR2, CROT, GNG12, FBXO11,
TRAPPC12, EFCAB8, TRAF1, SCN4B, ASB9, BAZ2B, GRAMD2B, ANKFY1, GALNTL5, NRTN, KSR2, FCHSD1, MACF1, FCRL3, SDK1, FREM1, MAK, SLC39A11, ALK, ATP11B, DENND6A, OLFML2B, GRIA1, ARNT2, STON2,
ZNF143, STK24, CADM2, GARIN1B, SORCS1, UMODL1, AKNAD1, ST3GAL2, HS3ST4, PCDH15, OSBPL6, ABCC11, SERPINB11, LSAMP, IL7, LOC339862, ITSN1, CD36, ZNF697, TUSC3, ARHGAP26, FAM135B, RPF2, WWC2, PLB1,
FRAS1, NBN, NOS1AP, SDCCAG8, CFI, SGMS1, GUSBP1, ABCA17P, LOC284395, TASP1, SEMA6A, MYPN, SLC35D4, P3H3, TSG101, SIPA1L1, CLSTN2, LOC100506354, ARSB, MED24, CACNA1I, RIN3, CMPK2, TXK, CDKL3,
WHRN, NAP1L4, PIK3C2B, SORBS1, ELOVL6, LAMA2, LUZP2, TMEM132D, ATP6V1E1, IQCJ, ASPA, UBE2W, SBF2, LOC728755, MTCL1, ATP6V0A4, PATE1, ANK1, CNTN4, MAP3K4, PIEZO1, LCP1, TNS1, NALF1, GRM7,
TCF7L1, ITIH3, TYR, PLCG2, IL23R, RAVER2, TEKT5, PEPD, IGSF10, PPP2R2C, LRRK2, PLAG1, RPH3A, SNCA, SRGAP1, TRMT9B, DCAF4, KIF16B, FAM163A, MICOS10-NBL1, ERC2, CCDC174, PDZRN3, TOX, FAM111B,
SAMD3, SEMA3E, SNAP25, CLOCK, PELP1, SLC9A9, ITGB2, ATXN1, SLIT1, SPTBN1, CFAP299, NXPH1, LRP5L, LINC00578, CTIF, CSPP1, FRMD6, SCUBE1, SCN3A, AMPH, CD38, OSBPL1A, LINC01621, ABCC5, PADI3,
KMO, SGCD, IRAK3, NUP160, NKAIN3, TMEM165, SPOCK2, GNG4, FYCO1, PLXNC1, ZAN, CFAP20DC, TRPV1, DEPTOR, UPP2, DIS3L, FAT1, SCD5, ARK2N, RBM47, ARHGAP18, KIRREL3, ATP10B, ZSWIM5, LVRN,
CYRIB, PDCL2, SPPL2A, PRCC, CHD2, SMYD3, LRRC2, CNOT4, APAF1, IKBIP, FBP2, PDE5A, RAI14, PHACTR3, ANTXRL, ABCA8, CEP55, SIPA1L2, ZFYVE1, SLC2A5, ITPR1, PDSS2, TCF3, RSPO4, GM2A,
SLC25A21, CACHD1, CPM, KCTD18, CALN1, SCNN1B, ACOT12, CCSER1, ALDH18A1, GOLGA6L2, CPNE4, MDFIC, PTEN, GALNT8, NUMB, ZNF804A, KCNA6, HAUS1, SLC6A17, EMCN, LMOD3, CDIN1, GRIA4, TBC1D32, RBFOX3,
MYB, PRUNE2, TRIM39, SLC17A3, MRGPRE, GABBR2, B3GNT3, WASF3, ALX4, FSTL5, COL22A1, TRPC1, AKAP6, SOBP, HS2ST1, SPNS2, LDLRAD4, GNAL, NXN, CDKAL1, TFRC, PDE3A, NFIB, SSBP3, ATP5F1A,
ZDHHC21, CASQ2, SPTA1, TAFA1, STK38, CUBN, GRIK1, DGKB, KCTD1, FHOD3, GFRA1, CELF2, ETV1, TREM1, TEK, VRK3, ERGIC2, TRIM9, FMN2, IRAG2, ATF3, PPP1CB, EVC2, PPT1, HTRA1,
UTRN, LOC729911, NR2C2, USP36, PEX10, CDH12
